# Rhbdl1

Organism: Mus musculus
Source: miEAA, miRTarBase mature

microRNAs (3):
- mmu-miR-664-3p
- mmu-miR-223-3p
- mmu-miR-24-3p
